# impaired basement membrane formation

Organism: Mus musculus (genes given as human orthologs)
Source: Harmonizome dataset MPO Gene-Phenotype Associations
Set type: phenotype
Association: gene-phenotype associations from phenotyping studies of knockout mice
Measurement: association by various assays depending on phenotype

defect in the development of the extracellular supportive tissue closely adjacent to the basal surface of the epithelium of muscle cells, fat cells and Schwann cells, which is comprised of type IV collagen, laminin, and sulfated proteoglycans and other components (Mammalian Phenotype Ontology, MP_0003044)

Genes (10):
- ADM (adrenomedullin)
- FKTN (fukutin)
- FLRT3 (fibronectin leucine rich transmembrane protein 3)
- HSPG2 (heparan sulfate proteoglycan 2)
- ITGB8 (integrin subunit beta 8)
- LAMA4 (laminin subunit alpha 4)
- LAMA5 (laminin subunit alpha 5)
- P4HA1 (prolyl 4-hydroxylase subunit alpha 1)
- PLOD3 (procollagen-lysine,2-oxoglutarate 5-dioxygenase 3)
- POMGNT1 (protein O-linked mannose N-acetylglucosaminyltransferase 1 (beta 1,2-))

Link: http://www.informatics.jax.org/searches/Phat.cgi?id=MP:0003044
